# enzyme regulator activity

Organism: Rattus norvegicus
Source: Gene Ontology annotations
Aspect: molecular function
Further genes annotated only to more specific terms: 1371
Evidence codes: IBA biological aspect of ancestor; IDA direct assay; IEA electronic annotation; IMP mutant phenotype; ISO sequence orthology; ISS sequence or structural similarity; TAS traceable author statement

A molecular function regulator that modulates a catalytic activity.

Genes annotated directly (7):
- Dpm2 (dolichyl-phosphate mannosyltransferase subunit 2, regulatory): enables, IDA PMID:9724629; IEA; IBA
- Mat2b (methionine adenosyltransferase 2 non-catalytic beta subunit): enables, ISS; IBA; IEA; ISO
- Mtmr9 (myotubularin related protein 9): enables, IEA; ISO
- Prpsap1 (phosphoribosyl pyrophosphate synthetase-associated protein 1): enables, IMP PMID:8132556; IBA
- Rab3gap2 (RAB3 GTPase activating non-catalytic protein subunit 2): enables, IDA PMID:9733780
- Wdr6 (WD repeat domain 6): enables, ISS; ISO
- Ywhag (tyrosine 3-monooxygenase/tryptophan 5-monooxygenase activation protein, gamma): enables, TAS PMID:8381897

Genes annotated directly: enables, IEA (6):
Trib1, Rgn, Psmd3, Psmd1, Psmd2, Sln

Genes annotated directly: enables, IBA (7):
- Actr5 (actin related protein 5)
- Calml4 (calmodulin-like 4)
- Cox6a1 (cytochrome c oxidase subunit 6A1)
- Cox6a2 (cytochrome c oxidase subunit 6A2)
- Efcab11 (EF-hand calcium binding domain 11)
- Prpsap2 (phosphoribosyl pyrophosphate synthetase-associated protein 2)
- Scg5 (secretogranin V)

Genes annotated directly: enables, ISO (4):
Septin2, Thada, Ahcyl1, Brcc3

Identifier: GO:0030234
Synonyms: catalytic regulator activity; enzyme modulator
Parent terms: is a molecular function regulator activity
Child terms with annotated genes: enzyme inhibitor activity (477); enzyme activator activity (611); cyclase regulator activity (16); kinase regulator activity (289); phosphatase regulator activity (119); nitric-oxide synthase regulator activity (11); histone deacetylase regulator activity (6); histone acetyltransferase regulator activity (2); ornithine decarboxylase regulator activity (7); cysteine-type endopeptidase regulator activity involved in apoptotic process (24); ligase regulator activity (2); ubiquitin-protein transferase regulator activity (40); GTP cyclohydrolase I regulator activity (1); nucleoside-triphosphatase regulator activity (458); peptidase regulator activity (269); methyltransferase regulator activity (3)
